Organism: Saccharomyces cerevisiae S288C
Source: Alliance of Genome Resources disease annotations
Evidence codes: IEA electronic annotation

Associated genes (2):
- ARG2 (acetyl-CoA:L-glutamate N-acetyltransferase): implicated via orthology, IEA based on NAGS (Hsa)
- ARG56 (bifunctional acetylglutamate kinase/N-acetyl-gamma-glutamyl-phosphate reductase): implicated via orthology, IEA based on NAGS (Hsa)

Disease: N-acetylglutamate synthase deficiency
A urea cycle disorder characterized by accumulation of ammonia in the blood that has material basis in homozygous or compound heterozygous mutation in the NAGS gene on chromosome 17q21.31.
Identifier: DOID:0112258
Synonyms: hyperammonemia due to N-acetylglutamate synthase deficiency; hyperammonemia due to N-acetylglutamate synthetase deficiency; N-Acetyl Glutamate Synthetase Deficiency; N-acetylglutamate synthetase deficiency; NAGSD; NAGS deficiency
Parent terms: is a autosomal recessive disease; is a urea cycle disorder
